Structure: interscapular fat pad
Species: Mus musculus
Database: Alliance of Genome Resources curated wild-type expression
Identifier: EMAPA:36902
Parent terms: is a fat pad
Aspect: anatomical structure

Genes expressed here (5):
- Fabp4 (fatty acid binding protein 4, adipocyte): (TS28, northern) PMID:12588883
- Fasn (fatty acid synthase): (TS28, northern) PMID:12588883
- Scd1 (stearoyl-Coenzyme A desaturase 1): (TS28, northern) PMID:12588883
- Sncg (synuclein, gamma): (TS28, western) PMID:18424589
- Ucp1 (uncoupling protein 1 (mitochondrial, proton carrier)): (TS28, northern) PMID:12588883
